Organism: Homo sapiens
Source: Harmonizome dataset CCLE Cell Line Gene Mutation Profiles
Set type: cell line
Association: gene-cell line associations by mutation of gene in cell line
Measurement: gene mutation by hybrid capture sequencing

Genes (68):
ADAM17, ADAM28, ADGRG4, ALPK1, ARID1A, BCR, BID, BIRC5, BLM, BRAF, BTG1, CACNA1F, CARS1, CDKN1A, CEP43, CHIC2, CLTCL1, CSNK1G3, CTBP2, CXCR1, DACH1, DST, EP300, EWSR1, FGFR3,
FOXP1, GRIA3, GUCY2C, HIF1A, HNF1A, HOXD10, ITGB4, KLK7, LATS2, MAF, MAML3, MAP3K1, MAP3K14, MAPK14, MLLT3, MTCL1, NCAM1, NCOA3, NOTCH4, NPAP1, NR1H2, PAX3, PDE4DIP, PGR, PIK3C2G,
PMS1, PRKDC, PTEN, PTPN11, RBPJ, RECQL4, RPS6KA5, STAT1, STK31, TEC, TGFB2, TLK1, TMEM123, TP63, TRPS1, TTN, VEGFC, ZNF217

Set: CCFSTTG1
